Gene set: Hypoparathyroidism
Species: Homo sapiens
Database: Enrichr library Rare Diseases GeneRIF ARCHS4 Predictions
Set type: genes associated with a disease
Resource: https://www.ncbi.nlm.nih.gov/gene/about-generif

Genes (200):
ACAP3, ACIN1, ADAMTSL4, ADD1, AGPAT3, AKT1, AKT1S1, ANAPC2, ANKRD52, ANXA11, AP3D1, APH1A, ARHGEF11, ARHGEF2, ATN1, ATP13A1, ATXN2L, ATXN7L3, BAG6, BAZ2A, BRD2, BTBD2, CABIN1, CAMTA2, CAPN15,
CARM1, CDC42BPB, CENPB, CHMP4B, CIC, CIZ1, CLASRP, CLCN7, CLPTM1, CLUH, CMTR1, CNOT3, CSNK1G2, CTDNEP1, DCAF15, DENND4B, DGCR2, DGKZ, DHX38, DLST, DNAJC5, DNM2, DVL1, DVL3, EHBP1L1,
EML3, ENGASE, ERF, ESRRA, FAM53B, FBRS, FBRSL1, FBXL19, FLII, FOXO4, FURIN, GAA, GAK, GBF1, GNB1, GNB2, GRINA, GSK3A, HCFC1, HIRA, HNRNPL, HNRNPUL1, HTT, ILRUN, INPPL1,
INTS1, KDM2A, KDM5C, KHNYN, KHSRP, KIF1C, KLF16, KMT2B, LENG8, MAN2C1, MAPK8IP3, MAPKAPK2, MARK2, MAZ, MCM3AP, MED15, MED25, MEF2D, MFN2, MGRN1, MINK1, MLLT1, MLLT6, MOGS, MXD4,
MYO18A, MYO9B, NCOR2, NELFB, NEURL4, NFE2L1, NOP9, NPLOC4, NUCB1, NUMA1, OGDH, OGFR, PACS1, PACSIN2, PBX2, PCNX3, PHRF1, PI4KA, PIEZO1, PKD1P1, PLEKHM2, PLXNB2, PNPLA6, POLR2A, POM121,
PPP1R12C, PPP1R9B, PPP6R1, PPP6R2, PRKACA, PRR12, PRRC2A, PRRC2B, PTPN23, RAB35, RAB5C, RALGDS, RAPGEF1, REPIN1, REXO1, RNF40, RP11-958N24.1, RUSF1, RXRA, SBF1, SBNO2, SCAF1, SCRIB, SDF4, SEC16A,
SEPTIN9, SETD1A, SF1, SF3A2, SGSM2, SH3GLB2, SIN3B, SKI, SLC4A2, SMG5, SNRNP70, SRCAP, SREBF2, SRRM2, STK40, STRN4, SUPT6H, SYMPK, SZRD1, TAOK2, TBC1D9B, TLE5, TMEM127, TMEM259, TMEM63B,
TNK2, TPCN1, TRAPPC10, TRRAP, U2AF2, UBR4, ULK1, UPF1, USF2, USP19, VPS37C, WDTC1, XAB2, ZC3H7B, ZDHHC5, ZER1, ZMIZ2, ZNF316, ZNF592, ZNF598, ZNF710, ZNF768, ZNF777, ZNF865, ZSWIM8
